Organism: Homo sapiens
Source: ChEA3 tissue library, hematopoietic
Content: genes co-expressed with the factor in samples of this tissue

Co-expressed genes (300):
PTH1R, ADPRHL1, CTD-2135J3.4, MOGAT3, TCF23, RERG, ADAM29, PPM1E, ZNF713, ACACB, P2RX5-TAX1BP3, GGT6, CFAP221, ZNF568, FBLIM1, SLC28A2, CA5A, C7, YWHAQP5, GLB1L3, HERC2P8, ZNF843, NDE1P2, HAP1, DRAXIN,
CCDC27, CFAP251, P2RX5, POPDC1, GALNT9, AGMAT, PDE4C, PTPN3, LCNL1, SYNPO2L, HERC2P5, TACC2, NR5A2, TFAP4, MRLN, USHBP1, PLA2G4C, RP11-617J18.1, CHST6, RSPH10B, AC016712.1, OAZ3, CELA2A, SLC29A4, RSPH10B2,
TINAGL1, MAS1, FITM2, ALDH1L1, SSTR2, ESYT3, DACT3, AGBL4, NPFFR1, LRRC74BNL, BTNL9, SAMD5, PRKN, MOBP, VSTM4, BMPR1A, CFAP74, NOTO, FZD4, ZNF793, MYH7B, KCTD19, DENND2A, PLPP2, CTRC,
ARHGDIG, TM4SF18, NOTCH4, RNF207, ARHGEF4, SVOP, ZNF774, PGBD5, RP11-339B9.1, KIRREL3, SH2D3A, MYO15A, SCRG1, ONECUT3, SLC47A1, RP11-347C12.3, NPR1, HAMP, KIR3DX1, OTUD7B, CCDC198, LGI1, PIGR, ATP6V0D2, ZNF382,
GTF2IRD2, SLC6A4, TSLIG3C, SLC1A2, KIAA1210, RIMS2, UQCRHL, CYP3A43, FFAR4, ALDH8A1, SLC1A6, FBXO27, TMEM213, ELMOD3, SNTG1, SYT5, TTC16, ZDHHC8BP, CYP17A1, LRRC36, CPT1C, AMD1P4, GALNT15, SULT2A1, XKR4,
C3orf70, TLCD2, TYRO3, PRELP, MTND4P30, SLC30A2, RP1-296G17.3, STMND1, FER1L4, TSPAN10, DCBLD1, DNAL1, RP11-597G23.1, TINCR, CA6, GTF2IRD1, ZNF483, ARHGEF15, KCNK3, CYP4F8, GALNT16, PAK3, AC004953.1, ZNF969P, RP11-2I17.1,
HCAR1, BNIP3P37, RPLP0P2, HOGA1, HES2, ADRA1A, TRPV3, ZNF385C, MARVELD3, RPL21P122, PRR27, PTK6, NIPAL1, Z97634.3, BPIFB1, C20orf144, LHFPL5, ACKR2, EXD1, TNNT2, PROSER3, TMEM130, ABCB5, FBXO48, AC073065.3,
GPR83, KSR2, RP11-15G8.1, CD300LG, HSPA4L, CATSPERB, OPRD1, IQANK1, CMB9-22P13.1, MTFMT, CCDC40, FRMPD3, TNIP3, DNAJB13, SIM2, PRSS27, CTC-543D15.1, ADAMTS4, XXBAC-BCX105G6.12, PLA2G4D, SPIRE2, PCDHA9, PLXNA3, RP1-34L19.1, AC010287.1,
CHRNB4, KIAA1671, SCNN1A, RFTN2, CDK10, ZBTB8B, ITGA1, SCN3B, A1BG, RBM22P2, GRK7, SCIN, TTC22, ASGR1, KLB, RP11-286N22.8, GHR, ZNF716, NPHS1, AC083899.1, NMNAT1, PCDHB1, AP4S1, SLC51A, SHE,
FGD5P1, GYG2P1, RAB36, GPLD1, TTYH1, LEP, C2orf92, RAD51D, ALPP, MAPK13, NPTXR, RP11-382D8.5, HRH1, CCDC38, RP11-229P13.2, GJC1, NPFFR2, CATSPERG, XXBAC-BCX105G6.11, DMC1, ARPIN, KLC3, ANKS1B, C8orf34, PCDHGA8,
WDR93, OTUD6A, FUT2, ACBD7, RP11-680E19.1, PLCD3, ZFP14, LLNLF-187D8.1, TTLL9, F2RL3, INKA2, MDS2, DSG3, TMPRSS7, NGB, PPP1R13L, TTPA, FBXL8, CDKL5, SOWAHC, ODAPH, SLC7A14, HECW2, LRP2, EYS,
GALR1, RP13-198D9.4, ASB18, STRA6, TMC7, RP11-58E21.1, RP11-454F8.2, CDON, CTD-2542C24.2, SPATA17, PRR19, ERN2, AKR1D1, SLC16A10, ADAMTS7P4, HTRA4, SHISA2, CORIN, TIPE3, PCDHGB8P, LRRD1, TMPRSS13, CTB-167G5.6, SYP, C6orf132

Transcription factor: SOX7 (SRY-box transcription factor 7)
